# RP11-144N1.1

Organism: Homo sapiens
Source: miEAA, NPInter mature

microRNAs (1):
- hsa-miR-9-5p
